alpha,alpha-trehalase activity
Drosophila melanogaster, Gene Ontology annotations

Catalysis of the reaction: alpha,alpha-trehalose + H2O = 2 D-glucose.

Identifier: GO:0004555
Parent terms: is a trehalase activity
Aspect: molecular function
Evidence codes: IBA biological aspect of ancestor; IDA direct assay; IEA electronic annotation; IKR key residues; IMP mutant phenotype; ISS sequence or structural similarity

Genes annotated directly (1):
- Treh (Trehalase): enables, IMP PMID:105719; IDA PMID:27469628; IMP (part of trehalose catabolic process) PMID:30918052; IEA; 2 more

Shown not to apply (1):
- CG6262 (uncharacterized protein): enables, IKR PMID:39975507
